aplasia of lacrimal and salivary glands
Homo sapiens, Alliance of Genome Resources disease annotations

A syndrome characterized by irritable eyes, epiphora, xerostomia, variable aplasia or hypoplasia of the lacrimal, parotid, submandibular, and sublingual glands, and absence of the lacrimal puncta that has material basis in heterozygous mutation in the FGF10 gene on chromosome 5p12.

Identifier: DOID:0111549
Synonyms: ALSG; congenital absence of lacrimal puncta and salivary glands
Parent terms: is a autosomal dominant disease; is a salivary gland disease; is a lacrimal apparatus disease; is a syndrome
Evidence codes: IAGP association of genotype and phenotype

Associated genes (1):
- FGF10 (fibroblast growth factor 10): implicated, IAGP
